# cytoplasmic side of nuclear pore

Organism: Mus musculus
Source: Gene Ontology annotations
Aspect: cellular component
Evidence codes: IEA electronic annotation

The side of the nuclear pore complex (NPC) that faces the cytoplasm.

Genes annotated directly (1):
- Nup214 (nucleoporin 214): located in, IEA

Identifier: GO:1990876
Synonyms: cytoplasmic side of NPC; cytoplasmic side of nuclear pore complex; cytoplasmic side of nucleopore
Parent terms: is a cellular anatomical structure; part of nuclear pore
